microRNA: mmu-miR-877-5p
Species: Mus musculus
Database: DIANA-TarBase v9

Targets supported by HITS-CLIP (150):
Acin1, Adam9, Ahnak, Alkbh4, Anpep, Ap1g1, Arhgap12, Arhgdia, Arid1b, Arid4a, Atad1, Atxn1, Baz2a, Bhlhe41, Bkgd, Bltp1, Bltp2, Btaf1, Camta2, Cap1, Cdkn1a, Cert1, Clk4, Coro2a, Crebbp,
Csf1r, Ctnnb1, Cttnbp2nl, Cxcr4, Dazap2, Dennd4c, Diaph1, Dnmt3a, Dock11, Dop1a, Dot1l, Edem3, Eif4g3, Eif4h, Epb41, Erap1, Erbin, Exoc1, Fbxo45, Fbxw11, Fcho2, Foxo3, Fry, Fto, Gcnt1,
Gk, Gpatch2, Gramd1b, Grn, Gsap, Gtf2a1, Huwe1, Ifit1, Ift172, Inpp5d, Ints6, Itgav, Kctd12, Kctd3, Kdelr2, Kdm5c, Kdm6a, Klhl28, Kmt2d, Lipe, Lnpep, Mapk1ip1l, Mark2, Med1, Msl1,
Msn, mt-Nd5, Mtmr4, Mx1, Ncor2, Nfatc3, Nhsl3, Nin, Nnt, Noc2l, Nup214, Nvl, Osbpl8, Paqr7, Pcdh7, Pcf11, Pdia3, Pik3ap1, Pik3c2a, Pik3r5, Pip4p1, Pogz, Pole, Prkcd, Prkx,
Prr12, Prrc2a, Ptbp1, Ptk2b, Ptpn2, Rab10, Rab7, Rbm25, Rel, Rgs2, Rnf213, Rpl7a, S1pr1, S1pr2, Setd5, Sgpp1, Slc16a10, Slc37a2, Slco4a1, Smg1, Sos1, Srsf1, Stag2, Stom, Supt6,
Syngr1, Tet3, Tln1, Tlr13, Tmem59, Tmem9b, Tns3, Tor1aip2, Trip12, Tut1, Ubn2, Ubr5, Uso1, Usp31, Vim, Wdr1, Wdr75, Wnk1, Xpo5, Zbp1, Zfc3h1, Zfp148, Zfp638, Zfp91, Zfx

Targets supported by qCLASH (2):
- Chic1 (cysteine-rich hydrophobic domain 1)
- Spint2 (serine protease inhibitor, Kunitz type 2)
